MLLT1 (MLLT1 super elongation complex subunit)
Homo sapiens, TransmiR v3, ChIP-seq

Level 1: binding at a predicted promoter (88):
hsa-let-7e, hsa-let-7g, hsa-mir-10393, hsa-mir-10396a, hsa-mir-10396b, hsa-mir-10399, hsa-mir-10401, hsa-mir-12114, hsa-mir-12136, hsa-mir-125a, hsa-mir-1271, hsa-mir-128-2, hsa-mir-1288, hsa-mir-1302-10, hsa-mir-1302-3, hsa-mir-146a, hsa-mir-15b, hsa-mir-16-2, hsa-mir-210, hsa-mir-3064, hsa-mir-3132, hsa-mir-3133, hsa-mir-3138, hsa-mir-3142, hsa-mir-3143,
hsa-mir-3188, hsa-mir-3648-1, hsa-mir-3648-2, hsa-mir-3657, hsa-mir-3675, hsa-mir-3679, hsa-mir-3909, hsa-mir-3928, hsa-mir-4425, hsa-mir-4476, hsa-mir-4477a, hsa-mir-4477b, hsa-mir-4479, hsa-mir-4489, hsa-mir-4517, hsa-mir-4540, hsa-mir-4650-2, hsa-mir-4712, hsa-mir-4716, hsa-mir-4738, hsa-mir-4746, hsa-mir-4750, hsa-mir-4779, hsa-mir-4999, hsa-mir-5004,
hsa-mir-5047, hsa-mir-5087, hsa-mir-5188, hsa-mir-5581, hsa-mir-5688, hsa-mir-5689, hsa-mir-5690, hsa-mir-607, hsa-mir-6070, hsa-mir-6077, hsa-mir-613, hsa-mir-6132, hsa-mir-632, hsa-mir-641, hsa-mir-642a, hsa-mir-6529, hsa-mir-658, hsa-mir-659, hsa-mir-6724-1, hsa-mir-6724-2, hsa-mir-6724-3, hsa-mir-6724-4, hsa-mir-6728, hsa-mir-6731, hsa-mir-6741,
hsa-mir-6776, hsa-mir-6784, hsa-mir-6787, hsa-mir-6810, hsa-mir-6821, hsa-mir-6859-2, hsa-mir-6891, hsa-mir-7107, hsa-mir-761, hsa-mir-8072, hsa-mir-8089, hsa-mir-9898, hsa-mir-99b

Level 2: binding at a promoter supported by high-throughput data (42):
hsa-mir-6859-3, hsa-mir-3179-1, hsa-mir-454, hsa-mir-663a, hsa-mir-4485, hsa-mir-4748, hsa-mir-3157, hsa-mir-6868, hsa-mir-26a-2, hsa-mir-7108, hsa-mir-3656, hsa-mir-1236, hsa-mir-6729, hsa-mir-4646, hsa-mir-3655, hsa-mir-181a-2, hsa-mir-548a-3, hsa-mir-3160-1, hsa-mir-6502, hsa-mir-301a, hsa-mir-6892, hsa-mir-6780a, hsa-mir-4690, hsa-mir-3162, hsa-mir-3179-4,
hsa-mir-4727, hsa-mir-3910-2, hsa-mir-142, hsa-mir-6791, hsa-mir-6822, hsa-mir-3940, hsa-mir-1296, hsa-mir-6793, hsa-mir-181b-2, hsa-mir-1248, hsa-mir-2277, hsa-mir-612, hsa-mir-638, hsa-mir-6816, hsa-mir-6827, hsa-mir-3175, hsa-mir-21
